# Irritability

Organism: Homo sapiens
Source: Enrichr library MAGMA Drugs and Diseases
Set type: genes mapped to variants associated with a trait
Resource: https://github.com/nybell/drugsets/tree/main/DATA/GENESETS

Genes (69):
CYP1A1, HTR1F, HTR1D, HTR1A, HTR2C, RABEP1, HTR2A, GRID2, ADRA1B, TNF, AKT1, ADRA2C, ADRA1A, HRH1, UGT1A1, CYP2E1, PPA2, ADRA2A, RGS4, LEP, CYP3A4, UGT1A8, CNR1, NTF3, SLC6A4,
HTT, COMT, UGT1A3, ADRB2, UGT1A10, MSANTD1, GRIN2B, HRH4, EPM2A, HTR6, ADRA2B, NR1I2, HTR7, FASN, ABCB1, NTS, UGT1A6, UGT1A9, CCL2, UGT1A7, DRD3, HTR1B, GHRL, GRM3, EIF2AK4,
DRD1, DRD4, UGT1A4, MC4R, UGT1A5, HTR1E, TJP1, DRD2, GRM7, KCNH2, FAAH, CYP2D6, CYP1B1, HRH3, TNFRSF11A, ADRA1D, ANKK1, CYP2C19, SH2B1
